GO term: ribonuclease P activity
Species: Drosophila melanogaster
Database: Gene Ontology annotations
Description: Catalysis of the endonucleolytic cleavage of RNA, removing 5' extra nucleotides from tRNA precursor.
Identifier: GO:0004526
Synonyms: RNase P; tRNA 5' leader endonuclease activity
Parent terms: is a tRNA-specific ribonuclease activity; is a RNA endonuclease activity producing 5'-phosphomonoesters, hydrolytic mechanism
Aspect: molecular function
Evidence codes: EXP inferred from experiment; IBA biological aspect of ancestor; IDA direct assay; IEA electronic annotation; ISS sequence or structural similarity; NAS non-traceable author statement

Genes annotated directly (5):
- mldr (mulder): enables, EXP PMID:27131785; IEA; ISS; IBA
- Pop1 (POP1 ribonuclease P/MRP subunit): contributes to, IBA
- RNaseP:RNA (Ribonuclease P RNA): enables, IDA PMID:25569672; IEA
- Rpp14a (Ribonuclease P/MRP subunit p14 a): enables, IEA
- Rpp14b (Ribonuclease P/MRP subunit p14 b): enables, IEA

Complexes and other annotated entities (2):
- Mitochondrial ribonuclease P complex: enables, NAS PMID:27131785
- Nucleolar ribonuclease P complex: enables, NAS PMID:31287870
